# L-homocysteine catabolic process

Organism: Homo sapiens
Source: Gene Ontology annotations
Aspect: biological process
Evidence codes: IBA biological aspect of ancestor; IDA direct assay; IEA electronic annotation

The chemical reactions and pathways resulting in the breakdown of L-homocysteine, the amino acid alpha-amino-gamma-mercaptobutanoic acid.

Genes annotated directly (3):
- BLMH (bleomycin hydrolase): involved in, IBA
- CBS (cystathionine beta-synthase): involved in, IDA PMID:18776696; IDA PMID:24416422; IEA
- MTRR (5-methyltetrahydrofolate-homocysteine methyltransferase reductase): involved in, IDA PMID:11466310

Identifier: GO:0043418
Synonyms: homocysteine breakdown; homocysteine catabolism; homocysteine degradation
Parent terms: is a sulfur amino acid catabolic process; is a amino acid catabolic process; is a homocysteine metabolic process; is a non-proteinogenic amino acid catabolic process
